GO term: postsynaptic signal transduction
Species: Homo sapiens
Database: Gene Ontology annotations
Description: Signal transduction in which the initial step occurs in a postsynapse.
Identifier: GO:0098926
Synonyms: postsynaptic signaling pathway
Parent terms: is a signal transduction; part of synaptic signaling
Child terms with annotated genes: acetylcholine receptor signaling pathway (45); postsynapse to nucleus signaling pathway (5)
Aspect: biological process
Evidence codes: IEA electronic annotation

Genes annotated directly (1):
- ARRB2 (arrestin beta 2): involved in, IEA

Further genes annotated to more specific terms (50):
AGRN, CDK5R1, CHRM1, CHRM2, CHRM3, CHRM4, CHRM5, CHRNA1, CHRNA10, CHRNA2, CHRNA3, CHRNA4, CHRNA5, CHRNA6, CHRNA7, CHRNA9, CHRNB1, CHRNB2, CHRNB3, CHRNB4, CHRND, CHRNE, CHRNG, GNA11, GNA15,
GNAQ, GNB1, GRK2, HRH3, HRH4, ITPR1, KPNA1, LY6E, LY6G6D, LY6G6E, LY6H, LY6S, LYNX1, LYPD1, OPRM1, PLCB1, PRKCB, PRR7, PSCA, RELA, RGS10, RGS8, RNF10, SLURP2, STAT3
